# positive regulation of alpha-beta T cell proliferation

Organism: Sus scrofa
Source: Gene Ontology annotations
Aspect: biological process
Evidence codes: IEA electronic annotation

Any process that activates or increases the frequency, rate or extent of alpha-beta T cell proliferation.

Genes annotated directly (1):
- CCR2 (C-C motif chemokine receptor 2): involved in, IEA

Further genes annotated to more specific terms (7):
- CD81 (CD81 molecule)
- IL12B (interleukin 12B)
- IL18 (interleukin 18)
- IL23A (interleukin 23 subunit alpha)
- PTPN22 (protein tyrosine phosphatase non-receptor type 22)
- RASAL3 (RAS protein activator like 3)
- XCL1 (chemokine (C motif) ligand 1)

Identifier: GO:0046641
Synonyms: positive regulation of alpha-beta T lymphocyte proliferation; positive regulation of alpha-beta T-cell proliferation; positive regulation of alpha-beta T-lymphocyte proliferation; up regulation of alpha-beta T cell proliferation; up-regulation of alpha-beta T cell proliferation; upregulation of alpha-beta T cell proliferation
Parent terms: is a positive regulation of T cell proliferation; is a positive regulation of alpha-beta T cell activation; is a regulation of alpha-beta T cell proliferation
Regulates: positively regulates alpha-beta T cell proliferation
Child terms with annotated genes: positive regulation of NK T cell proliferation (4); positive regulation of CD4-positive, alpha-beta T cell proliferation (2); positive regulation of CD8-positive, alpha-beta T cell proliferation (1)
